# abnormal interdental cell morphology

Organism: Mus musculus
Source: Mouse Genome Informatics, Mammalian Phenotype annotations of single-gene genotypes

any structural anomaly of the long, spindle-shaped cells arranged in parallel rows, oriented with their vertical axis perpendicular to the luminal surface of the spiral limbus; they secrete potassium ions into the endolymph and secrete the tectorial membrane

Genes whose perturbation gives this phenotype (1):
- Slc12a2 (solute carrier family 12, member 2): Slc12a2<sy-ns>/Slc12a2<sy-ns> PMID:10401008; Slc12a2<tm2Bhk>/Slc12a2<tm2Bhk> PMID:11377879

Further genes annotated to more specific terms (1):
- Tgfb2 (transforming growth factor, beta 2)

Identifier: MP:0004482
Parent terms: is a abnormal spiral limbus morphology
Child terms with annotated genes: absent interdental cells (1)
